pseudouridine synthase activity
Candida dubliniensis CD36, Gene Ontology annotations

Catalysis of the reaction: a uridine in RNA = a pseudouridine in RNA. Conversion of uridine in an RNA molecule to pseudouridine by rotation of the C1'-N-1 glycosidic bond of uridine in RNA to a C1'-C5.

Identifier: GO:0009982
Parent terms: is a intramolecular transferase activity
Aspect: molecular function
Evidence codes: IEA electronic annotation

Genes annotated directly (2):
- CD36_07050 (uncharacterized protein): enables, IEA
- CD36_46420 (pseudouridine synthase): enables, IEA
